Compound: Gbr 12935
Species: Homo sapiens
Database: DSigDB
Evidence: PubChem bioassay activity

Targets (9):
- EHMT2 (euchromatic histone lysine methyltransferase 2): Potency 10.0 uM
- CYP2C9 (cytochrome P450 family 2 subfamily C member 9): Potency 25.1189 uM
- CBX1 (chromobox 1): Potency 0.0084 uM
- CYP2D6 (cytochrome P450 family 2 subfamily D member 6 (gene/pseudogene)): Potency 0.3162 uM; Potency 2.5119 uM
- STK33 (serine/threonine kinase 33)
- CYP1A2 (cytochrome P450 family 1 subfamily A member 2)
- TDP1 (tyrosyl-DNA phosphodiesterase 1): Potency 3.2643 uM; Potency 5.1735 uM; Potency 6.6838 uM
- TP53 (tumor protein p53): Potency 31.6228 uM
- ALOX15 (arachidonate 15-lipoxygenase): Potency 25.1189 uM
